# molybdopterin synthase activity

Organism: Mus musculus
Source: Gene Ontology annotations
Aspect: molecular function
Evidence codes: IEA electronic annotation; ISO sequence orthology; ISS sequence or structural similarity

Catalysis of the conversion of precursor Z to molybdopterin, the final step in molybdopterin biosynthesis.

Genes annotated directly (1):
- Mocs2 (molybdenum cofactor synthesis 2): contributes to, ISS; ISO | enables, IEA; ISS; ISO; ISO PMID:12732628

Identifier: GO:0030366
Parent terms: is a sulfurtransferase activity
